# postsynaptic density organization

Organism: Bos taurus
Source: Gene Ontology annotations
Aspect: biological process
Evidence codes: IBA biological aspect of ancestor; IEA electronic annotation; ISS sequence or structural similarity

A process that results in the assembly, arrangement of constituent parts, or disassembly of a postsynaptic density, a region that lies adjacent to the cytoplasmic face of the postsynaptic membrane at excitatory synapse.

Genes annotated directly (2):
- TMEM108 (transmembrane protein 108): involved in, ISS; IBA; IEA
- CNTNAP1 (contactin associated protein 1): involved in, IEA

Further genes annotated to more specific terms (13):
C1QL2, C1QL3, CSMD2, DLG2, MPP2, NLGN2, NRXN1, PRICKLE1, RAPSN, RELN, SHANK1, SYNGAP1, ZDHHC12

Identifier: GO:0097106
Synonyms: post synaptic density organization; post-synaptic density organization; postsynaptic density organisation; PSD organization
Parent terms: is a postsynaptic specialization organization
Child terms with annotated genes: postsynaptic density assembly (7); postsynaptic density protein 95 clustering (2); maintenance of postsynaptic specialization structure (7)
